Relations of Homo sapiens NOTCH2NLA in curated interaction databases, through Pathway Commons

NOTCH2NLA interacts with ACY3 (IntAct/BioGRID) [PMID 25416956]; ADAM12 (BioGRID) [PMID 32296183]; ADAMTSL3 (IntAct/BioGRID) [PMID 25416956]; ADAMTSL4 (BioGRID) [PMID 32296183]; ADAMTSL5 (IntAct/BioGRID) [PMID 25416956]; ADCK5 (IntAct/BioGRID) [PMID 25416956, 31515488]; AGXT (BioGRID) [PMID 32296183]; ALDH16A1 (BioGRID) [PMID 32296183]; ALDH3B1 (IntAct/BioGRID) [PMID 25416956]; ALPI (IntAct/BioGRID) [PMID 25416956, 31515488]; ALPP (BioGRID) [PMID 32296183]; ANKS1A (BioGRID) [PMID 32296183]; AQP1 (IntAct/BioGRID) [PMID 25416956, 32296183]; AQP5 (IntAct/BioGRID) [PMID 25416956]; ARID3A (IntAct/BioGRID) [PMID 25416956]; ASPSCR1 (IntAct/BioGRID) [PMID 25416956]; ATG9A (IntAct/BioGRID) [PMID 25416956, 32296183]; ATP5F1D (BioGRID) [PMID 32296183]; BCAM (BioGRID) [PMID 32296183]; BCL6B (IntAct/BioGRID) [PMID 25416956, 31515488]; BLCAP (IntAct/BioGRID) [PMID 25416956, 31515488]; BMP7 (IntAct/BioGRID) [PMID 25416956, 31515488, 32296183]; BRME1 (BioGRID) [PMID 32296183]; C11orf87 (IntAct/BioGRID) [PMID 25416956]; C5orf60 (IntAct/BioGRID) [PMID 25416956].
NOTCH2NLA interacts with CA6 (IntAct/BioGRID) [PMID 24722188, 25416956]; CARHSP1 (IntAct/BioGRID) [PMID 25416956, 32296183]; CATSPER1 (IntAct/BioGRID) [PMID 25416956, 31515488, 32296183]; CCDC26 (BioGRID) [PMID 25416956]; CCDC6 (BioGRID) [PMID 25416956, 25910212]; CCDC93 (BioGRID) [PMID 25416956]; CCER1 (IntAct/BioGRID) [PMID 25416956, 31515488, 32296183]; CD164 (IntAct/BioGRID) [PMID 25416956, 32296183]; CDK5R1 (IntAct/BioGRID) [PMID 25416956, 31515488]; CELF5 (BioGRID) [PMID 32296183]; CERK (IntAct/BioGRID) [PMID 25416956, 32296183]; CHCHD3 (IntAct/BioGRID) [PMID 25416956, 32296183]; CHDH (IntAct/BioGRID) [PMID 25416956]; CHIC2 (IntAct/BioGRID) [PMID 25416956, 32296183]; CHRD (IntAct/BioGRID) [PMID 25416956, 32296183]; CHRNG (IntAct/BioGRID) [PMID 25416956, 25910212, 29892012, 31515488, 32296183]; CLDN2 (IntAct/BioGRID) [PMID 25416956]; CLEC18A (IntAct/BioGRID) [PMID 25416956]; CNNM3 (BioGRID) [PMID 32296183]; COL8A1 (IntAct/BioGRID) [PMID 25416956, 32296183]; CRACR2A (IntAct/BioGRID) [PMID 25416956]; CRCT1 (IntAct/BioGRID) [PMID 25416956, 31515488]; CREB5 (IntAct/BioGRID) [PMID 25416956, 32296183]; CRH (BioGRID) [PMID 32296183]; CRY2 (BioGRID) [PMID 32296183].
NOTCH2NLA interacts with CSF1 (IntAct/BioGRID) [PMID 25416956]; CST2 (IntAct/BioGRID) [PMID 25416956, 32296183]; CST9L (IntAct/BioGRID) [PMID 25416956, 32296183]; CTNNBIP1 (BioGRID) [PMID 32296183]; CTSG (IntAct/BioGRID) [PMID 25416956]; CTSZ (IntAct/BioGRID) [PMID 25416956, 31515488, 32296183]; CXCL16 (BioGRID) [PMID 25416956, 32296183]; CXCL5 (IntAct/BioGRID) [PMID 25416956, 31515488]; CYP21A2 (BioGRID) [PMID 32296183]; CYSRT1 (BioGRID) [PMID 32296183]; DAGLB (BioGRID) [PMID 32296183]; DALRD3 (BioGRID) [PMID 32296183]; DBH (BioGRID) [PMID 32296183]; DGCR6 (BioGRID) [PMID 24722188]; DGKQ (BioGRID) [PMID 32296183]; DHRS1 (IntAct/BioGRID) [PMID 25416956, 32296183]; DMRT3 (IntAct/BioGRID) [PMID 25416956, 32296183]; DNAL4 (IntAct/BioGRID) [PMID 25416956]; DOCK2 (IntAct/BioGRID) [PMID 25416956, 32296183]; DRD5 (BioGRID) [PMID 32296183]; EFNA3 (IntAct/BioGRID) [PMID 25416956]; EIF4E2 (IntAct/BioGRID) [PMID 25416956]; ELANE (BioGRID/HPRD) [PMID 14673143]; EMC7 (BioGRID) [PMID 32296183]; EPHB6 (IntAct/BioGRID) [PMID 25416956].
NOTCH2NLA interacts with ESR2 (IntAct/BioGRID) [PMID 24722188]; F10 (BioGRID) [PMID 32296183]; FAAH (IntAct/BioGRID) [PMID 25416956]; FADS2 (BioGRID) [PMID 32296183]; FAM124B (IntAct/BioGRID) [PMID 25416956]; FAM221A (BioGRID) [PMID 32296183]; FAM74A4 (IntAct/BioGRID) [PMID 25416956]; FAM74A6 (IntAct) [PMID 25416956]; FAM90A1 (BioGRID) [PMID 32296183]; FARS2 (IntAct/BioGRID) [PMID 25416956]; FASLG (IntAct/BioGRID) [PMID 25416956]; FBXL18 (IntAct/BioGRID) [PMID 25416956]; FBXW5 (IntAct/BioGRID) [PMID 25416956, 32296183]; FOXB1 (IntAct/BioGRID) [PMID 25416956]; FRS3 (IntAct/BioGRID) [PMID 25416956, 32296183]; FTHL17 (BioGRID) [PMID 32296183]; FZD10 (BioGRID) [PMID 32296183]; GABRD (IntAct/BioGRID) [PMID 25416956]; GALT (BioGRID) [PMID 33961781]; GARIN5B (BioGRID) [PMID 25416956]; GARIN6 (IntAct/BioGRID) [PMID 25416956, 32296183]; GATA2 (IntAct/BioGRID) [PMID 25416956, 31515488]; GEM (IntAct/BioGRID) [PMID 25416956]; GFOD1 (IntAct/BioGRID) [PMID 25416956]; GIP (IntAct/BioGRID) [PMID 25416956].
NOTCH2NLA interacts with GLP1R (IntAct/BioGRID) [PMID 25416956, 32296183]; GLRX3 (IntAct/BioGRID) [PMID 25416956]; GLYAT (IntAct/BioGRID) [PMID 25416956, 32296183]; GNAI2 (IntAct/BioGRID) [PMID 25416956]; GNE (IntAct/BioGRID) [PMID 25416956, 31515488, 32296183]; GNMT (IntAct/BioGRID) [PMID 25416956]; GSTP1 (IntAct/BioGRID) [PMID 25416956, 32296183]; GTF3C5 (IntAct/BioGRID) [PMID 25416956]; H2AC11 (IntAct/BioGRID) [PMID 25416956]; H2AC13 (IntAct/BioGRID) [PMID 25416956]; H2AC15 (IntAct/BioGRID) [PMID 25416956]; H2AC16 (IntAct/BioGRID) [PMID 25416956]; H2AC17 (IntAct/BioGRID) [PMID 25416956]; HAPLN2 (BioGRID) [PMID 32296183]; HBA1 (BioGRID) [PMID 32296183]; HBA2 (BioGRID) [PMID 32296183]; HBZ (IntAct/BioGRID) [PMID 25416956, 31515488, 32296183]; HCK (IntAct/BioGRID) [PMID 25416956, 32296183]; HHEX (BioGRID) [PMID 32296183]; HNRNPH1 (BioGRID) [PMID 26760575]; HNRNPL (BioGRID) [PMID 28611215]; HOXA1 (IntAct/BioGRID) [PMID 25416956, 32296183]; HOXB9 (BioGRID) [PMID 32296183]; HOXC8 (BioGRID) [PMID 32296183]; HPCAL1 (IntAct/BioGRID) [PMID 25416956, 32296183].
NOTCH2NLA interacts with HSBP1 (IntAct/BioGRID) [PMID 25416956, 31515488]; HSD3B7 (IntAct/BioGRID) [PMID 25416956]; HSPA12B (IntAct/BioGRID) [PMID 25416956, 32296183]; HSPBP1 (IntAct/BioGRID) [PMID 25416956, 31515488]; HSPD1 (IntAct/BioGRID) [PMID 25416956]; ICAM4 (IntAct/BioGRID) [PMID 25416956, 32296183]; IFI30 (IntAct/BioGRID) [PMID 25416956]; IL10 (BioGRID) [PMID 32296183]; IL2RG (IntAct/BioGRID) [PMID 25416956, 31515488]; INO80B (BioGRID) [PMID 32296183]; INPP5D (IntAct/BioGRID) [PMID 25416956]; INS (BioGRID) [PMID 32296183]; ITGB2 (IntAct/BioGRID) [PMID 25416956, 25910212, 31515488, 32296183]; ITGB4 (BioGRID) [PMID 32296183]; ITGB5 (IntAct/BioGRID) [PMID 25416956, 32296183]; JOSD1 (IntAct/BioGRID) [PMID 25416956, 32296183]; KCNS2 (BioGRID) [PMID 32296183]; KCTD15 (IntAct/BioGRID) [PMID 25416956, 32296183]; KIF1A (IntAct/BioGRID) [PMID 24722188]; KLHL38 (IntAct/BioGRID) [PMID 25416956, 32296183]; KLK8 (IntAct/BioGRID) [PMID 25416956, 32296183]; KPRP (BioGRID) [PMID 32296183]; KRT20 (IntAct/BioGRID) [PMID 25416956]; KRT83 (IntAct/BioGRID) [PMID 25416956, 32296183]; KRTAP10-1 (BioGRID) [PMID 25416956, 32296183].
NOTCH2NLA interacts with KRTAP10-10 (BioGRID) [PMID 32296183]; KRTAP10-11 (IntAct/BioGRID) [PMID 25416956]; KRTAP10-3 (BioGRID) [PMID 25416956]; KRTAP10-5 (IntAct/BioGRID) [PMID 25416956, 32296183]; KRTAP10-7 (IntAct/BioGRID) [PMID 25416956]; KRTAP10-8 (IntAct/BioGRID) [PMID 25416956, 32296183]; KRTAP10-9 (IntAct/BioGRID) [PMID 25416956, 32296183]; KRTAP12-1 (BioGRID) [PMID 32296183]; KRTAP12-2 (IntAct/BioGRID) [PMID 25416956, 32296183]; KRTAP12-3 (BioGRID) [PMID 32296183]; KRTAP12-4 (IntAct/BioGRID) [PMID 25416956, 32296183]; KRTAP13-2 (BioGRID) [PMID 32296183]; KRTAP13-3 (IntAct/BioGRID) [PMID 25416956, 32296183]; KRTAP13-4 (BioGRID) [PMID 32296183]; KRTAP2-3 (BioGRID) [PMID 32296183]; KRTAP2-4 (BioGRID) [PMID 32296183]; KRTAP26-1 (IntAct/BioGRID) [PMID 25416956, 32296183]; KRTAP3-1 (IntAct/BioGRID) [PMID 25416956]; KRTAP4-11 (IntAct/BioGRID) [PMID 25416956, 32296183]; KRTAP4-12 (IntAct/BioGRID) [PMID 25416956]; KRTAP4-2 (IntAct/BioGRID) [PMID 25416956, 32296183]; KRTAP4-4 (BioGRID) [PMID 32296183]; KRTAP4-5 (BioGRID) [PMID 32296183]; KRTAP4-7 (IntAct/BioGRID) [PMID 25416956]; KRTAP5-11 (BioGRID) [PMID 32296183].
NOTCH2NLA interacts with KRTAP5-3 (BioGRID) [PMID 32296183]; KRTAP5-4 (BioGRID) [PMID 32296183]; KRTAP5-6 (IntAct/BioGRID) [PMID 25416956, 31515488, 32296183]; KRTAP5-9 (IntAct/BioGRID) [PMID 25416956, 32296183]; KRTAP9-2 (IntAct/BioGRID) [PMID 25416956, 32296183]; KRTAP9-3 (BioGRID) [PMID 32296183]; KRTAP9-4 (IntAct/BioGRID) [PMID 25416956]; KRTAP9-8 (BioGRID) [PMID 32296183]; LCE1A (BioGRID) [PMID 32296183]; LCE1B (IntAct/BioGRID) [PMID 25416956, 29892012, 31515488, 32296183]; LCE1D (BioGRID) [PMID 32296183]; LCE1E (BioGRID) [PMID 32296183]; LCE1F (BioGRID) [PMID 32296183]; LCE2B (BioGRID) [PMID 32296183]; LCE2C (BioGRID) [PMID 32296183]; LCE2D (IntAct/BioGRID) [PMID 25416956, 32296183]; LCE3A (BioGRID) [PMID 32296183]; LCE3C (IntAct/BioGRID) [PMID 25416956, 32296183]; LCE3D (BioGRID) [PMID 32296183]; LCE3E (IntAct/BioGRID) [PMID 25416956, 31515488, 32296183]; LCE4A (BioGRID) [PMID 32296183]; LCE5A (BioGRID) [PMID 32296183]; LHPP (BioGRID) [PMID 33961781]; LIMS2 (IntAct/BioGRID) [PMID 25416956]; LIN7A (IntAct/BioGRID) [PMID 25416956].
NOTCH2NLA interacts with LINC00526 (IntAct) [PMID 25416956]; LMNTD2 (BioGRID) [PMID 32296183]; LMO2 (IntAct/BioGRID) [PMID 25416956]; LNX1 (IntAct/BioGRID) [PMID 25416956, 29892012, 32296183]; LONRF3 (IntAct/BioGRID) [PMID 25416956]; LRCH4 (IntAct/BioGRID) [PMID 25416956]; LRFN4 (IntAct/BioGRID) [PMID 25416956, 32296183]; LYVE1 (BioGRID) [PMID 32296183]; MACO1 (BioGRID) [PMID 32296183]; MAPKBP1 (IntAct/BioGRID) [PMID 25416956, 32296183]; MARK4 (IntAct/BioGRID) [PMID 25416956]; MATN3 (IntAct/BioGRID) [PMID 25416956]; MELTF (IntAct/BioGRID) [PMID 25416956, 31515488, 32296183]; MFSD13A (BioGRID) [PMID 32296183]; MMAB (BioGRID) [PMID 33961781]; MOCS3 (BioGRID) [PMID 25416956]; MOS (BioGRID) [PMID 32296183]; MOV10 (BioGRID) [PMID 22658674]; MRGBP (IntAct/BioGRID) [PMID 25416956, 32296183]; MRPL40 (IntAct/BioGRID) [PMID 25416956, 32296183]; MTA1 (IntAct/BioGRID) [PMID 25416956, 32296183]; MVP (BioGRID) [PMID 24722188]; MXD3 (IntAct/BioGRID) [PMID 25416956, 31515488, 32296183]; MXI1 (IntAct/BioGRID) [PMID 25416956, 32296183]; MYG1 (BioGRID) [PMID 33961781].
NOTCH2NLA interacts with MYO15B (BioGRID) [PMID 32296183]; MYPOP (BioGRID) [PMID 32296183]; NAB2 (IntAct/BioGRID) [PMID 25416956]; NAXD (IntAct/BioGRID) [PMID 25416956]; NECTIN2 (IntAct/BioGRID) [PMID 25416956, 32296183]; NECTIN3 (IntAct/BioGRID) [PMID 25416956, 31515488, 32296183]; NEDD9 (BioGRID) [PMID 32296183]; NEU2 (IntAct/BioGRID) [PMID 25416956, 25910212]; NIF3L1 (BioGRID) [PMID 33961781]; NMU (IntAct/BioGRID) [PMID 25416956, 32296183]; NMUR2 (IntAct/BioGRID) [PMID 25416956]; NPBWR2 (IntAct/BioGRID) [PMID 25416956]; NPDC1 (IntAct/BioGRID) [PMID 25416956, 32296183]; NPPB (IntAct/BioGRID) [PMID 25416956, 31515488]; NR1D2 (IntAct/BioGRID) [PMID 25416956, 31515488, 32296183]; NTM (BioGRID) [PMID 32296183]; NTN4 (BioGRID) [PMID 32296183]; NUBP2 (IntAct/BioGRID) [PMID 25416956]; NUDT3 (BioGRID) [PMID 33961781]; NUFIP2 (IntAct/BioGRID) [PMID 21653829]; NXF1 (BioGRID) [PMID 22658674]; OLFM2 (BioGRID) [PMID 32296183]; OR2T12 (BioGRID) [PMID 25416956]; OTX1 (BioGRID) [PMID 32296183]; P2RX4 (IntAct/BioGRID) [PMID 25416956, 32296183].
NOTCH2NLA interacts with P2RX7 (BioGRID) [PMID 32296183]; P2RY6 (BioGRID) [PMID 32296183]; PCED1A (IntAct/BioGRID) [PMID 25416956]; PCED1B (IntAct/BioGRID) [PMID 25416956]; PCM1 (BioGRID) [PMID 25416956, 25910212]; PCSK5 (IntAct/BioGRID) [PMID 25416956, 32296183]; PDE9A (IntAct/BioGRID) [PMID 25416956, 31515488]; PGAP6 (BioGRID) [PMID 32296183]; PGLS (BioGRID) [PMID 25416956]; PHLDA1 (BioGRID) [PMID 32296183]; PID1 (IntAct/BioGRID) [PMID 25416956]; PIGS (IntAct/BioGRID) [PMID 25416956, 32296183]; PLEKHN1 (BioGRID) [PMID 32296183]; PLPP2 (IntAct/BioGRID) [PMID 25416956]; PLSCR4 (IntAct/BioGRID) [PMID 25416956, 31515488]; POLR2G (IntAct/BioGRID) [PMID 21988832]; POM121L8P (BioGRID) [PMID 25416956]; POMGNT2 (IntAct/BioGRID) [PMID 25416956]; PRF1 (BioGRID) [PMID 32296183]; PRKAA2 (IntAct/BioGRID) [PMID 25416956]; PRPF31 (IntAct/BioGRID) [PMID 25416956, 25910212]; PRPS2 (IntAct/BioGRID) [PMID 25416956]; PRR35 (BioGRID) [PMID 32296183]; PSMA1 (IntAct/BioGRID) [PMID 25416956, 32296183]; PSMD10 (BioGRID) [PMID 33961781].
NOTCH2NLA interacts with PSMG2 (IntAct/BioGRID) [PMID 25416956]; PTGER3 (IntAct/BioGRID) [PMID 25416956, 31515488]; PTK7 (BioGRID) [PMID 32296183]; PTPMT1 (IntAct/BioGRID) [PMID 25416956, 32296183]; PTPN23 (IntAct/BioGRID) [PMID 25416956, 31515488]; PVR (IntAct/BioGRID) [PMID 25416956, 31515488, 32296183]; QPRT (IntAct/BioGRID) [PMID 24722188, 25416956]; R3HDM2 (IntAct/BioGRID) [PMID 25416956, 32296183]; RAB3IL1 (IntAct/BioGRID) [PMID 25416956, 31515488, 32296183]; RAMP3 (IntAct/BioGRID) [PMID 25416956, 32296183]; RASD1 (BioGRID) [PMID 32296183]; RCHY1 (IntAct/BioGRID) [PMID 25416956, 31515488]; RECK (BioGRID) [PMID 25416956, 32296183]; RET (IntAct/BioGRID) [PMID 25416956, 25910212]; RGL2 (IntAct/BioGRID) [PMID 25416956]; RNF111 (BioGRID) [PMID 32296183]; RPIA (BioGRID) [PMID 33961781]; RPS19BP1 (BioGRID) [PMID 32296183]; RPS28 (IntAct/BioGRID) [PMID 25416956]; RTN4RL1 (IntAct/BioGRID) [PMID 25416956, 32296183]; SBDS (BioGRID) [PMID 33961781]; SCNM1 (IntAct/BioGRID) [PMID 25416956, 32296183]; SDCBP (IntAct/BioGRID) [PMID 25416956]; SELENOM (IntAct/BioGRID) [PMID 25416956]; SEMA3B (BioGRID) [PMID 32296183].
NOTCH2NLA interacts with SEMA4C (IntAct/BioGRID) [PMID 25416956, 32296183]; SHANK3 (IntAct/BioGRID) [PMID 21653829]; SHFL (IntAct/BioGRID) [PMID 25416956, 32296183]; SHMT2 (BioGRID) [PMID 22658674]; SLC22A23 (IntAct/BioGRID) [PMID 25416956, 31515488]; SLC22A5 (BioGRID) [PMID 32296183]; SLC23A1 (IntAct/BioGRID) [PMID 25416956, 32296183]; SLC25A10 (IntAct/BioGRID) [PMID 25416956, 31515488]; SLC25A6 (IntAct/BioGRID) [PMID 25416956]; SLC43A2 (BioGRID) [PMID 32296183]; SLC5A5 (BioGRID) [PMID 32296183]; SLC6A20 (IntAct/BioGRID) [PMID 25416956, 32296183]; SMARCD2 (BioGRID) [PMID 25416956]; SMARCE1 (IntAct/BioGRID) [PMID 25416956]; SMCP (IntAct/BioGRID) [PMID 25416956, 31515488, 32296183]; SMOC1 (IntAct/BioGRID) [PMID 25416956, 31515488]; SNAI1 (IntAct/BioGRID) [PMID 25416956, 31515488]; SPATA24 (BioGRID) [PMID 32296183]; SPATA8 (IntAct/BioGRID) [PMID 25416956, 32296183]; SPG7 (IntAct/BioGRID) [PMID 25416956, 32296183]; SPINK2 (IntAct/BioGRID) [PMID 25416956]; SPPL2C (BioGRID) [PMID 32296183]; SPRY1 (IntAct/BioGRID) [PMID 25416956, 31515488, 32296183]; STAC (BioGRID) [PMID 32296183]; STK16 (IntAct/BioGRID) [PMID 25416956, 32296183].
NOTCH2NLA interacts with TAPBPL (BioGRID) [PMID 32296183]; TBC1D10C (IntAct/BioGRID) [PMID 25416956]; TBC1D16 (IntAct/BioGRID) [PMID 25416956, 31515488]; TCAF1 (BioGRID) [PMID 32296183, 33961781]; TEDC2 (IntAct/BioGRID) [PMID 25416956]; TGIF2LY (BioGRID) [PMID 33961781]; THAP7 (IntAct/BioGRID) [PMID 25416956, 31515488, 32296183]; THEMIS2 (IntAct/BioGRID) [PMID 25416956, 31515488]; TINAGL1 (IntAct/BioGRID) [PMID 25416956]; TLE5 (IntAct/BioGRID) [PMID 25416956, 32296183]; TMEFF2 (BioGRID) [PMID 32296183]; TMEM150A (IntAct/BioGRID) [PMID 25416956, 32296183]; TMEM231 (IntAct/BioGRID) [PMID 25416956]; TMEM276 (BioGRID) [PMID 32296183]; TMEM41A (IntAct/BioGRID) [PMID 25416956]; TMIE (BioGRID) [PMID 32296183]; TNIP3 (IntAct/BioGRID) [PMID 25416956, 32296183]; TNK2 (IntAct/BioGRID) [PMID 25416956]; TNP2 (IntAct/BioGRID) [PMID 25416956]; TNS2 (BioGRID) [PMID 32296183]; TPK1 (BioGRID) [PMID 33961781]; TPMT (BioGRID) [PMID 33961781]; TRAPPC14 (BioGRID) [PMID 32296183]; TRIM25 (BioGRID) [PMID 29117863]; TRIM27 (IntAct/BioGRID) [PMID 25416956].
NOTCH2NLA interacts with TRIM42 (IntAct/BioGRID) [PMID 25416956, 32296183]; TROAP (BioGRID) [PMID 32296183]; TRPV6 (IntAct/BioGRID) [PMID 25416956, 31515488]; TSPAN4 (IntAct/BioGRID) [PMID 25416956, 31515488, 32296183]; TTPA (BioGRID) [PMID 32296183]; TXNDC5 (IntAct/BioGRID) [PMID 25416956, 31515488]; UBQLN4 (IntAct/BioGRID/HPRD) [PMID 16713569]; UTP23 (IntAct/BioGRID) [PMID 25416956, 32296183]; UXT (IntAct/BioGRID) [PMID 25416956, 31515488, 32296183]; VASN (BioGRID) [PMID 32296183]; WDR25 (IntAct/BioGRID) [PMID 25416956, 32296183]; WT1-AS (IntAct/BioGRID) [PMID 25416956]; XCL2 (IntAct/BioGRID) [PMID 25416956]; YIPF3 (IntAct/BioGRID) [PMID 25416956, 31515488]; ZDHHC1 (BioGRID) [PMID 32296183]; ZFTRAF1 (BioGRID) [PMID 32296183]; ZFYVE21 (IntAct/BioGRID) [PMID 25416956]; ZNF124 (IntAct/BioGRID) [PMID 25416956, 32296183]; ZNF319 (BioGRID) [PMID 32296183]; ZNF32 (IntAct/BioGRID) [PMID 25416956]; ZNF330 (BioGRID) [PMID 32296183]; ZNF408 (BioGRID) [PMID 32296183]; ZNF414 (BioGRID) [PMID 32296183]; ZNF417 (IntAct/BioGRID) [PMID 25416956, 32296183]; ZNF439 (IntAct/BioGRID) [PMID 25416956].
NOTCH2NLA interacts with ZNF440 (IntAct/BioGRID) [PMID 25416956, 32296183]; ZNF446 (IntAct/BioGRID) [PMID 25416956, 32296183]; ZNF497 (BioGRID) [PMID 32296183]; ZNF580 (BioGRID) [PMID 32296183]; ZNF581 (IntAct/BioGRID) [PMID 25416956, 32296183]; ZNF587 (IntAct/BioGRID) [PMID 25416956, 32296183]; ZNF648 (BioGRID) [PMID 32296183]; ZNF672 (BioGRID) [PMID 32296183]; ZNF688 (BioGRID) [PMID 26871637]; ZNF785 (BioGRID) [PMID 26871637]; ZNF786 (BioGRID) [PMID 32296183]; ZNF837 (BioGRID) [PMID 32296183].